# fatty acyl-CoA hydrolase activity

Organism: Saccharomyces cerevisiae S288C
Source: Gene Ontology annotations
Aspect: molecular function
Evidence codes: EXP inferred from experiment; IBA biological aspect of ancestor; IDA direct assay; IEA electronic annotation; RCA reviewed computational analysis

Catalysis of the reaction: a fatty acyl-CoA + H2O = a fatty acid + CoA + H+.

Genes annotated directly (2):
- ATF1 (alcohol O-acetyltransferase): enables, EXP PMID:28160314; IEA
- TES1 (palmitoyl-CoA hydrolase): enables, IDA PMID:10092594; IEA; IBA; RCA (part of fatty acid biosynthetic process; occurs in cytosol; has input water; has input myristoyl-CoA(4-); has output hydron); 4 more

Further genes annotated to more specific terms (1):
EHD3

Identifier: GO:0047617
Synonyms: acyl-CoA thioesterase activity; acyl-CoA thiolesterase activity
Parent terms: is a acyl-CoA hydrolase activity
Child terms with annotated genes: long-chain fatty acyl-CoA hydrolase activity (1); short-chain fatty acyl-CoA hydrolase activity (1)
